# Membranous Glomerulonephritis

Organism: Homo sapiens
Source: Harmonizome dataset DisGeNET Gene-Disease Associations
Set type: disease
Association: gene-disease associations curated from genetic association studies
Measurement: genetic association by data aggregation from genome-wide association and other genetic association studies

Genes (183):
SERPINE1, KEAP1, C5AR1, CCN2, UCHL1, CDKN1B, PLB1, CDC42BPG, CXCR5, PDGFC, GNAO1, CFH, MAP3K5, CCL2, IL6, VCL, NPHS1, GAA, MLYCD, HLA-A, PLA2G2A, CHRDL1, TNFSF13, CXCL12, DNMT1,
HLA-DQB2, SYNPO, DNM1L, POMC, PTGER3, IL1B, HPSE, HLA-DRB3, EHMT2, BRSK1, RNF5, MPO, CXCL10, PRKCB, P3H4, KRT20, ACE2, CLCN5, USP2, EIF4G1, CTLA4, MIF, NOTCH1, C7, NPHS2,
BTNL2, EXT1, ABCA1, CTH, TGFB1, HLA-DMB, MYC, HRAS, WHR1, TAP1, LRPAP1, CP, CD69, IFI27, TCF19, STMN1, NFE2L2, LRP2, PRKCA, PLA2R1, FOSL1, RBM45, IKBKB, SFTA2, RABEP2,
NES, ENO1, CD40, AGT, APOE, CYP21A2, PTPRU, PECAM1, PSORS1C1, CABIN1, TRPC6, CD5L, MUC1, FN1, SMN1, FIS1, KLF15, HLA-DQB1, SLC7A7, ANP32B, HLA-DMA, IL2, MTNR1A, GABPA, TNF,
GLS, ALB, APOA1, HLA-DQA1, MBL2, HSPG2, HLA-B, NQO1, THSD7A, CNTN1, TGFB2, CST3, PSMB8, CLU, PPT2, EXT2, CIC, EIF4A2, UBL4A, NOS3, GPANK1, MMP9, POTEF, CCR6, VEGFA,
STAT4, CIB1, PLG, FOXP3, IFNG, MUCL3, SMN2, NLRP3, HLA-DQA2, ACE, PITX1, C3, PLA2G6, SNURF, PLA2G1B, UBE2V1, TLR9, SPARC, A2M, TNFSF13B, IL4, SNRPN, CYP3A5, APOH, JAK3,
POU5F1, SMAD7, PER2, HELT, PTER, TSBP1, PRRC2A, EIF4E, MTHFR, YWHAZ, APOL1, PRKCD, SDC2, NPNT, PPBP, PDLIM2, THY1, TNFRSF12A, CTSL, ACTN4, F5, TNFSF11, ACTB, MS4A1, REN,
NEFH, RHOA, HLA-DRB1, TBXAS1, TLR4, EGFL8, EGFR, KLHDC8B

Link: https://www.disgenet.org/browser/0/1/0/C0017665
